# Myosin phosphatase targeting family (MYPT)

Organism: Homo sapiens
Source: HGNC gene groups

References: PMID:21291858.

Members (5):
PPP1R16A, PPP1R12B, PPP1R12A, PPP1R16B, PPP1R12C

Identifier: HGNC group 1180
